retinitis
Mus musculus, Alliance of Genome Resources disease annotations

Inflammation of the RETINA. It is rarely limited to the retina, but is commonly associated with diseases of the choroid (CHORIORETINITIS) and of the OPTIC DISK (neuroretinitis).

Identifier: DOID:3612
Parent terms: is a retinal disease
Child terms with annotated genes: cytomegalovirus retinitis (16); acute retinal necrosis syndrome (17); chorioretinitis (20)
Evidence codes: IEA electronic annotation

Associated genes (8):
- Ace2 (angiotensin converting enzyme 2): implicated via orthology, IEA based on ACE2 (Hsa)
- C2 (complement C2): implicated via orthology, IEA based on Cfb (Rno)
- Icam1 (intercellular adhesion molecule 1): implicated via orthology, IEA based on Icam1 (Rno)
- Ifng (interferon gamma): marker via orthology, IEA based on Ifng (Rno)
- Il10 (interleukin 10): implicated via orthology, IEA based on Il10 (Rno)
- Il2 (interleukin 2): marker via orthology, IEA based on Il2 (Rno) | implicated via orthology, IEA based on IL2 (Hsa)
- Il4 (interleukin 4): marker via orthology, IEA based on Il4 (Rno)
- Mif (macrophage migration inhibitory factor (glycosylation-inhibiting factor)): implicated via orthology, IEA based on Mif (Rno)

Further genes annotated to more specific terms (18):
Col2a1 H2-D1 H2-K1 H2-L H2-M10.1 H2-M10.2 H2-M10.4 H2-M2 H2-M3 H2-Q1 H2-Q10 H2-Q2 H2-Q4 H2-Q6 H2-Q7 H2-Q8 H2-T23 Il6
